microRNA set: GO0071294 cellular response to zinc ion
Species: Rattus norvegicus
Database: miEAA, miRWalk GO mature

microRNAs (1):
- rno-miR-132-3p
